Gene list: CORTICAL CYTOSKELETON
Species: Homo sapiens
Database: Enrichr library COMPARTMENTS Curated 2025
Set type: proteins located in a subcellular compartment
Resource: https://compartments.jensenlab.org/Search

Genes (68):
- ACTN1 (actinin alpha 1)
- ACTN2 (actinin alpha 2)
- ACTN3 (actinin alpha 3)
- ACTN4 (actinin alpha 4)
- ANLN (anillin, actin binding protein)
- BSN (bassoon presynaptic cytomatrix protein)
- CAPN2 (calpain 2)
- CAPZA1 (capping actin protein of muscle Z-line subunit alpha 1)
- CAPZA2 (capping actin protein of muscle Z-line subunit alpha 2)
- CAPZA3 (capping actin protein of muscle Z-line subunit alpha 3)
- CIB2 (calcium and integrin binding family member 2)
- CLASP1 (cytoplasmic linker associated protein 1)
- CLASP2 (cytoplasmic linker associated protein 2)
- COBL (cordon-bleu WH2 repeat protein)
- CORO1A (coronin 1A)
- COTL1 (coactosin like F-actin binding protein 1)
- CTTN (cortactin)
- DBN1 (drebrin 1)
- DLC1 (DLC1 Rho GTPase activating protein)
- EEF1A1 (eukaryotic translation elongation factor 1 alpha 1)
- EPB41 (erythrocyte membrane protein band 4.1)
- EPB41L2 (erythrocyte membrane protein band 4.1 like 2)
- EZR (ezrin)
- GMFB (glia maturation factor beta)
- GMFG (glia maturation factor gamma)
- GSN (gelsolin)
- GYPC (glycophorin C (Gerbich blood group))
- GYS2 (glycogen synthase 2)
- HIP1 (huntingtin interacting protein 1)
- HIP1R (huntingtin interacting protein 1 related)
- KNCN (kinocilin)
- LANCL2 (LanC like glutathione S-transferase 2)
- LASP1 (LIM and SH3 protein 1)
- LLGL1 (LLGL scribble cell polarity complex component 1)
- LLGL2 (LLGL scribble cell polarity complex component 2)
- MAEA (macrophage erythroblast attacher, E3 ubiquitin ligase)
- MAPRE1 (microtubule associated protein RP/EB family member 1)
- MLPH (melanophilin)
- MYADM (myeloid associated differentiation marker)
- MYH9 (myosin heavy chain 9)
- MYO1A (myosin IA)
- MYRIP (myosin VIIA and Rab interacting protein)
- NSMF (NMDA receptor synaptonuclear signaling and neuronal migration factor)
- NUMA1 (nuclear mitotic apparatus protein 1)
- PCLO (piccolo presynaptic cytomatrix protein)
- PIEZO1 (piezo type mechanosensitive ion channel component 1 (Er blood group))
- PIEZO2 (piezo type mechanosensitive ion channel component 2)
- PLEKHH2 (pleckstrin homology, MyTH4 and FERM domain containing H2)
- RDX (radixin)
- RTKN (rhotekin)
- SELE (selectin E)
- SHROOM1 (shroom family member 1)
- SHROOM3 (shroom family member 3)
- SHROOM4 (shroom family member 4)
- SLC2A1 (solute carrier family 2 member 1)
- SLC4A1 (solute carrier family 4 member 1 (Diego blood group))
- SPTA1 (spectrin alpha, erythrocytic 1)
- SPTAN1 (spectrin alpha, non-erythrocytic 1)
- SPTB (spectrin beta, erythrocytic)
- SPTBN1 (spectrin beta, non-erythrocytic 1)
- SPTBN2 (spectrin beta, non-erythrocytic 2)
- SPTBN4 (spectrin beta, non-erythrocytic 4)
- SPTBN5 (spectrin beta, non-erythrocytic 5)
- TMC2 (transmembrane channel like 2)
- TRPC4 (transient receptor potential cation channel subfamily C member 4)
- TRPV4 (transient receptor potential cation channel subfamily V member 4)
- VCL (vinculin)
- WDR1 (WD repeat domain 1)
